organelle transport along microtubule
Homo sapiens, Harmonizome dataset GO Biological Process Annotations 2025

The directed movement of an organelle along a microtubule, mediated by motor proteins. This process begins with the attachment of an organelle to a microtubule, and ends when the organelle reaches its final destination. (Gene Ontology, GO_0072384)

Link: http://amigo.geneontology.org/amigo/term/GO:0072384
Set type: biological process
Association: gene-biological process associations from curated gene annotations
Measurement: association by literature curation

Genes (42):
ARHGAP21 BICD1 BICD2 BICDL1 BICDL2 BLOC1S1 BLOC1S2 BORCS5 BORCS6 BORCS7 BORCS8 CDC42 CDR2L CLN3 COPG1 COPG2 DYNC1I1 FBXW11 HAP1 KIF16B KIF1B KIF5B KIFBP KXD1 LRPPRC
MAP1S MAPT NDE1 NDEL1 PAFAH1B1 PEX14 RAB1A RAB6A RHOT1 RHOT2 SLC6A4 SNAPIN TMEM201 TRAK1 TRAK2 UBB UXT
